Organism: Arabidopsis thaliana
Source: AGRIS AtRegNet

Unconfirmed direct targets, activated, PMID 15695450 (2):
- ABI3 (AP2/B3-like transcriptional factor family protein)
- FUS3 (AP2/B3-like transcriptional factor family protein)

Transcription factor: LEC1 (AT1G21970)
